Organism: Homo sapiens
Source: DSigDB
Evidence: text mining of abstracts

Genes named with it (3):
- KAT5 (lysine acetyltransferase 5): PMID 21075062, 21955231, 24194436, 24838090, 22717535
- KSR1 (kinase suppressor of ras 1): PMID 22572070, 22321588, 23043914, 24159507, 22106909, 21316197
- SLC9A6 (solute carrier family 9 member A6): PMID 22138067, 23936095, 20346632, 21473092, 21220529, 24148969

Compound: Obramycin
